Organism: Homo sapiens
Source: Enrichr library BioPlex 2017
Set type: proteins that physically interact with the named protein or belong to its complex
Resource: http://bioplex.hms.harvard.edu/

Genes (13):
OXLD1, YBEY, THEM4, NIT1, MRM1, NDUFS7, NTRK3, MRPL12, GORASP1, IL13RA2, IL1R2, BPNT1, ADAM32

Gene list: KIAA0391
